Relations of Homo sapiens ZHX3 in MSigDB transcription factor motif sets, through Pathway Commons

ZHX3 has its expression controlled by ETS2; GATA1; JUN; PDX1.